Organism: Gallus gallus
Source: Gene Ontology annotations
Aspect: biological process
Evidence codes: IBA biological aspect of ancestor; IEA electronic annotation; IMP mutant phenotype

Genes annotated directly (4):
- POLR2F: involved in, IBA
- POLR2L: involved in, IBA
- SPTY2D1 (SPT2 chromatin protein domain containing 1): involved in, IMP PMID:23378026; IBA
- UBTF: involved in, IBA; IEA

Genes annotated directly: involved in, IEA (6):
TAF1B, POLR1A, RRN3, TTF1, TAF1A, TAF1C

Further genes annotated to more specific terms (11):
- POLR1B
- POLR1C
- POLR1D
- POLR1E
- POLR2E
- PTRF
- SMARCA4 (SWI/SNF related, matrix associated, actin dependent regulator of chromatin, subfamily a, member 4)
- SMARCB1 (SWI/SNF related, matrix associated, actin dependent regulator of chromatin, subfamily b, member 1)
- TBP (TATA-box binding protein)
- TCOF1 (treacle ribosome biogenesis factor 1)
- TWISTNB (TWIST neighbor)

GO term: transcription by RNA polymerase I
The synthesis of RNA from a DNA template by RNA polymerase I (RNAP I), originating at an RNAP I promoter.
Identifier: GO:0006360
Synonyms: transcription from Pol I promoter; transcription from RNA polymerase I promoter
Parent terms: is a DNA-templated transcription
Child terms with annotated genes: transcription initiation at RNA polymerase I promoter (9); transcription elongation by RNA polymerase I (9); termination of RNA polymerase I transcription (2); nucleolar large rRNA transcription by RNA polymerase I (4)
